Tibial muscular dystrophy ORPHA:609
Homo sapiens, Enrichr library Orphanet Augmented 2021

Set type: genes associated with a disease
Resource: http://www.orphadata.org/

Genes (101):
- HELZ (helicase with zinc finger)
- INO80D (INO80 complex subunit D)
- AL023806
- PLN (phospholamban)
- ATP9B (ATPase phospholipid transporting 9B)
- UBN2 (ubinuclein 2)
- GADL1 (GAD like acidic amino acid decarboxylase 1)
- APOBEC2 (apolipoprotein B mRNA editing enzyme catalytic subunit 2)
- ZNF292 (zinc finger protein 292)
- TTN (titin)
- MDM4 (MDM4 regulator of p53)
- RNPC3 (RNA binding region (RNP1, RRM) containing 3)
- HMBOX1 (homeobox containing 1)
- DDHD1 (DDHD domain containing 1)
- SHPRH (SNF2 histone linker PHD RING helicase)
- UBR2 (ubiquitin protein ligase E3 component n-recognin 2)
- B4GALNT2 (beta-1,4-N-acetyl-galactosaminyltransferase 2 (SID blood group))
- HERC1 (HECT and RLD domain containing E3 ubiquitin protein ligase family member 1)
- ZNF814 (zinc finger protein 814)
- NOPCHAP1 (NOP protein chaperone 1)
- ANKRD36 (ankyrin repeat domain 36)
- KMT2C (lysine methyltransferase 2C)
- TMEM182 (transmembrane protein 182)
- BIRC6 (baculoviral IAP repeat containing 6)
- GPATCH2L (G-patch domain containing 2 like)
- TNRC6B (trinucleotide repeat containing adaptor 6B)
- CARF (calcium responsive transcription factor)
- PPP1R12B (protein phosphatase 1 regulatory subunit 12B)
- RLIMP1 (ring finger protein, LIM domain interacting pseudogene 1)
- SPATA31G1 (SPATA31 subfamily G member 1)
- ATM (ATM serine/threonine kinase)
- PARP15 (poly(ADP-ribose) polymerase family member 15)
- LRIG2 (leucine rich repeats and immunoglobulin like domains 2)
- NKTR (natural killer cell triggering receptor)
- AP000769
- EYS (EGF-like photoreceptor maintenance factor)
- SENP7 (SUMO specific peptidase 7)
- SPG11 (SPG11 vesicle trafficking associated, spatacsin)
- AKAP13 (A-kinase anchoring protein 13)
- ZNF506 (zinc finger protein 506)
- BAZ2B (bromodomain adjacent to zinc finger domain 2B)
- ADAM32 (ADAM metallopeptidase domain 32)
- CEP350 (centrosomal protein 350)
- MYLK3 (myosin light chain kinase 3)
- SMG1 (SMG1 nonsense mediated mRNA decay associated PI3K related kinase)
- AGO3 (argonaute RISC catalytic component 3)
- WDPCP (WD repeat containing planar cell polarity effector)
- KLHL24 (kelch like family member 24)
- ZNF471 (zinc finger protein 471)
- CLK4 (CDC like kinase 4)
- CCDC144A (coiled-coil domain containing 144A)
- BLTP1 (bridge-like lipid transfer protein family member 1)
- ZNF106 (zinc finger protein 106)
- USF3 (upstream transcription factor family member 3)
- ZC3H6 (zinc finger CCCH-type containing 6)
- PHC3 (polyhomeotic homolog 3)
- N4BP2L2 (NEDD4 binding protein 2 like 2)
- TIGD1 (tigger transposable element derived 1)
- LMOD2 (leiomodin 2)
- FAM228B (family with sequence similarity 228 member B)
- SZT2 (SZT2 subunit of KICSTOR complex)
- ZNF280D (zinc finger protein 280D)
- ASH1L (ASH1 like histone lysine methyltransferase)
- BRWD1 (bromodomain and WD repeat domain containing 1)
- KPNA5 (karyopherin subunit alpha 5)
- RICTOR (RPTOR independent companion of MTOR complex 2)
- ZSCAN30 (zinc finger and SCAN domain containing 30)
- MYCBP2 (MYC binding protein 2)
- ZNF431 (zinc finger protein 431)
- FBXO40 (F-box protein 40)
- KANSL1L (KAT8 regulatory NSL complex subunit 1 like)
- VPS13C (vacuolar protein sorting 13 homolog C)
- ZNF154 (zinc finger protein 154)
- XRN1 (5'-3' exoribonuclease 1)
- VPS8 (VPS8 subunit of CORVET complex)
- ZBTB37 (zinc finger and BTB domain containing 37)
- ELF2 (E74 like ETS transcription factor 2)
- SMG1P1 (SMG1 pseudogene 1)
- TECRL (trans-2,3-enoyl-CoA reductase like)
- ZNF407 (zinc finger protein 407)
- RPAP2 (RNA polymerase II associated protein 2)
- NEB (nebulin)
- ATAD2B (ATPase family AAA domain containing 2B)
- TAS2R30 (taste 2 receptor member 30)
- TMEM14EP (transmembrane protein 14E, pseudogene)
- RABGAP1L (RAB GTPase activating protein 1 like)
- SLFN12L (schlafen family member 12 like)
- CCDC66 (coiled-coil domain containing 66)
- UNC45B (unc-45 myosin chaperone B)
- MBD5 (methyl-CpG binding domain protein 5)
- MYH7B (myosin heavy chain 7B)
- VPS13D (vacuolar protein sorting 13 homolog D)
- SMG1P3 (SMG1 pseudogene 3)
- ZNF493 (zinc finger protein 493)
- CCDC141 (coiled-coil domain containing 141)
- RC3H1 (ring finger and CCCH-type domains 1)
- ABCA9 (ATP binding cassette subfamily A member 9)
- SETX (senataxin)
- BRD10 (bromodomain containing 10)
- VPS13B (vacuolar protein sorting 13 homolog B)
- ABRA (actin binding Rho activating protein)
